Organism: Homo sapiens
Source: Enrichr library Rummagene signatures
Set type: gene sets mined from supplementary tables of open-access papers
Resource: https://rummagene.com/

Labelled down (13):
- CREB1 (cAMP responsive element binding protein 1)
- EGR4 (early growth response 4)
- FOXI1 (forkhead box I1)
- FOXJ1 (forkhead box J1)
- JUN (Jun proto-oncogene, AP-1 transcription factor subunit)
- MAX (MYC associated transcriptional regulator X)
- MYOD1 (myogenic differentiation 1)
- NF1 (neurofibromin 1)
- PAX4 (paired box 4)
- STAT5A (signal transducer and activator of transcription 5A)
- TCF4 (transcription factor 4)
- TEF (TEF transcription factor, PAR bZIP family member)
- ZIC1 (Zic family zinc finger 1)

Gene list: PMC4496176-oncotarget-06-8687-s003.xls-breast Down-Regulated-00601 Glycosphingolipid Biosynthesis - Lacto And Neolacto Series 26
Study: PMC4496176
